# positive regulation of protein localization to presynapse

Organism: Caenorhabditis elegans
Source: Gene Ontology annotations
Aspect: biological process
Evidence codes: IMP mutant phenotype

Any process that activates or increases the frequency, rate or extent of protein localization to presynapse.

Genes annotated directly (1):
- ric-7 (CRAL-TRIO domain-containing protein;DUF1336 domain-containing protein;uncharacterized protein): involved in, IMP (has input ced-3; has input ced-9) PMID:26074078

Identifier: GO:1905386
Synonyms: positive regulation of protein localisation in presynapse; positive regulation of protein localisation to presynapse; positive regulation of protein localization in presynapse; positive regulation of recruitment of presynaptic proteins; up regulation of protein localisation in presynapse; up regulation of protein localisation to presynapse
Parent terms: is a positive regulation of protein localization to synapse; is a regulation of protein localization to presynapse
Regulates: positively regulates protein localization to presynapse
